ICK (ciliogenesis associated kinase 1)
Homo sapiens, KEA3, PhosD.All library

Content: substrates predicted by PhosD

Predicted substrates (29):
AKT1 AMBRA1 CDC7 CDK20 CHUK CILK1 DDB1 EIF3B GNB1 GTF3C2 IKBKB MAPK1 MAPK3 MAPK8 MARK4 MLST8 MTOR PRKAA1 PRKAA2 PSMD1 RICTOR RPS6KA1 RPS6KB1 RPTOR SGK1
SRPK1 TTI1 ULK1 USP9X
